Organism: Homo sapiens
Source: GenCC gene-disease validity submissions

Genes (1):
- PUS7 (pseudouridine synthase 7): moderate (autosomal recessive, Ambry Genetics); strong (autosomal recessive, Labcorp Genetics (formerly Invitae)) PMID:27457812 PMID:30526862; strong (autosomal recessive, G2P) PMID:30526862; strong (autosomal recessive, PanelApp Australia) PMID:30526862 PMID:30778726

Disease: intellectual developmental disorder with abnormal behavior, microcephaly, and short stature
Identifier: MONDO:0032687
